Gene list: Acheiropody
Species: Homo sapiens
Database: Enrichr library Rare Diseases AutoRIF ARCHS4 Predictions
Set type: genes associated with a disease
Resource: https://amp.pharm.mssm.edu/geneshot/

Genes (200):
AARS1 ABL1 ACTN1 ACTN4 ADAM9 ADAMTS1 ADCY6 AHCY AIDA AKT1S1 ANKRD52 ANLN AP1S1 AP2B1 AP2M1 ARCN1 ARHGAP35 ASPH ATP2A2 BCAR1 BDNF BLTP2 CALR CALU CANX
CAPNS1 CAV1 CAVIN1 CCDC47 CCN1 CCND1 CD151 CDC42BPB CDK16 CENPB CERS2 CITED2 CKAP4 CLIC4 CLTC CNOT12 COL6A3 COPG1 CRIM1 CRTAP CTNNA1 CTNND1 CYTH3 DAG1 DDB1
DDR2 DLST EFEMP2 EHD2 EIF3B EIF3C EIF4G1 EIF4H ERGIC1 ETF1 EXT1 FAM120A FAM168B FGFRL1 FKBP10 FKBP4 FRMD6 FUBP3 GALNT2 GANAB GARS1 GCN1 GIPC1 GNA11 GNG12
GNPNAT1 GPR107 GTF3C1 HDGF HDLBP HOXA13 IARS2 ICMT ID1 IPO7 IRAK1 IRS1 ITGB1 JPT2 KANK2 KDELR2 KIF1C KIRREL1 KPNB1 LAMB1 LAMB2 LAMC1 LARP1 LIMA1 LMNA
LMNB2 LMO7 LRRC59 MAP4 MAPKAP1 MARVELD1 MBTPS1 MGAT4B MLEC MYL9 MYLK MYO1B MYO1C MYOF NACC1 NCKAP1 NDST1 NFE2L1 NIBAN2 NOMO1 NOMO2 OSBP OSMR OSR2 P4HB
PARVA PCDHGB5 PDAP1 PDIA3 PDIA4 PIP5K1A PKM PLCB3 PLOD1 POFUT1 PPIA PPP1R14B PRPF19 PSMD2 PTBP1 PTPA PTPN11 PTPRK RAD23B RHBDF1 RPN1 SEC61A1 SEPTIN10 SERPINH1 SETD7
SH3BP4 SHC1 SLC1A5 SLC25A3 SLC38A2 SLC39A7 SLC41A1 SLC4A2 SLC7A1 SLIT2 SMAD3 SMTN SNX33 SPR SSRP1 SSTR1 STAU1 STC2 STIP1 SURF4 SYDE1 SZRD1 TANC1 TEAD1 THSD4
TJP1 TM9SF3 TNFRSF12A TOMM20 TPD52L2 TPM4 TRAF7 TRAM2 TRIO TRNP1 TSPAN9 TWIST2 UBE2S UBE3C UBFD1 USP5 USP53 VASN VCP WNT5A XPOT YAP1 YKT6 ZDHHC5 ZNF664
